# retinal ischemia

Organism: Drosophila melanogaster
Source: Alliance of Genome Resources disease annotations
Evidence codes: IEA electronic annotation

An ischemia that is characterized by restriction in blood supply to the retina.

Associated genes (3):
- CG7497 (uncharacterized protein): marker via orthology, IEA based on Ptger4 (Rno)
- Ho (Heme oxygenase): marker via orthology, IEA based on Hmox1 (Rno)
- sima (similar): marker via orthology, IEA based on Hif1a (Rno)

Identifier: DOID:12510
Parent terms: is a retinal vascular disease; is a ischemia
